# RD-ES

Organism: Homo sapiens
Source: Enrichr library DepMap CRISPR GeneDependency CellLines 2023
Set type: genes whose CRISPR knockout reduces the fitness of a cancer cell line
Resource: https://depmap.org/

Genes (219):
RHOA, MMGT1, RFFL, RALGAPA1, VPS16, TTC22, TMEM97, PPME1, DICER1, WDR48, TRIM8, LCE3A, COA5, OR10C1, MIMS1, OR4C46, POLR2M, SRRM2, LENG1, ADAT3, OR6C6, KLHL11, CHTOP, SDHAF2, UPK2,
NDUFAF2, RHOF, DUXA, IRS2, MIOS, ZNF91, MRPL3, PNKP, CXCL1, NCOA4, SOCS5, GZMH, ETV6, NISCH, OLFML3, MCMBP, EMC1, ZEB2, VTI1B, KAT2A, WDR26, C1QTNF4, DPPA2, LENG8, YEATS2,
NRBF2, MDC1, FLI1, USP18, MICOS10, TWF1, RICTOR, OR1E2, DSTN, CLK2, MYT1L, PDCL, MALL, TAF5L, DGKZ, TADA3, CIT, TPM4, EXTL2, CPD, COXFA4, KCNA10, TUBG2, NRDC, AIFM1,
FOXO3, IGF1R, NDE1, C9orf78, MARCHF5, CDIN1, ZNF658, MT2A, ZNHIT1, PUM1, CXXC1, KRAS, DROSHA, KRABD5, TEN1, PCED1B, FIS1, PRB2, PHC1, GOLGA6D, TAF13, CPAMD8, TOX4, ABRAXAS1, AHCYL1,
LRRC37A3, STAG1, PIK3CA, MLX, EHMT2, PRRC2A, MYBL2, KRTAP19-3, DRG1, VPS37C, CCNF, NFE2L3, RBIS, XRCC2, REV3L, TPRKB, RPL41, SLC4A5, ADH5, OR8A1, UBE2S, HMGN1, MYBPHL, CACNB3, SLC25A5,
OR7G1, KRTAP4-3, ASH1L, USF1, NSMCE1, OTUD5, GNB1, MAF1, KRT79, ST3GAL1, IMPDH1, ALDOC, TSEN34, PEF1, RAC3, TMSB10, HNRNPA1L2, EEFSEC, SMS, EIF4H, CHD8, SSBP3, GNG5, STRIP1, NDUFB4,
S100A12, GCSH, HSP90AB1, MED10, BRPF1, CTAGE9, ENSA, CEP131, BTAF1, GSDMA, DENND4A, NME2, PRDM10, GGTLC1, AQP7, FBLIM1, ZNF468, TXNRD1, CENPP, ACKR4, BCL2L2, THAP5, KLHDC8A, ZBTB39, STAMBP,
LLPH, NR2C2AP, DCTN1, CHD1, PCNX3, VDAC2, RNF168, SNRPA, S100A11, PDZK1, PPY, TBC1D28, PSTK, NPEPPS, ORC3, SLX9, CEP97, RANBP1, H2BC14, POGZ, CACYBP, INHBE, MZT2A, ATP13A1, MED7,
DMRTA2, SEPHS2, LIG1, MKRN1, FURIN, UBE2V1, KGD4, UBR5, SEPSECS, RNF40, PCNP, CWC25, MRPL24, TNNT2, NIPBL, LAGE3, LGALS9, SINHCAF, DPY30
